GO term: phosphatidylinositol kinase activity
Species: Nakaseomyces glabratus CBS 138
Database: Gene Ontology annotations
Description: Catalysis of the reaction: ATP + a phosphatidylinositol = ADP + a phosphatidylinositol phosphate.
Identifier: GO:0052742
Synonyms: 1-phosphatidylinositol kinase activity
Parent terms: is a lipid kinase activity; is a phosphotransferase activity, alcohol group as acceptor
Child terms with annotated genes: 1-phosphatidylinositol-3-kinase activity (1)
Aspect: molecular function
Evidence codes: IEA electronic annotation

Genes annotated directly (2):
- CAGL0F05335g: enables, IEA
- CAGL0K10384g: enables, IEA

Further genes annotated to more specific terms (1):
- VPS34 (phosphatidylinositol 3-kinase VPS34)
